GO term: ventricular system development
Species: Rattus norvegicus
Database: Gene Ontology annotations
Description: The process whose specific outcome is the progression of the brain ventricular system over time, from its formation to the mature structure. The brain ventricular system consists of four communicating cavities within the brain that are continuous with the central canal of the spinal cord. These cavities include two lateral ventricles, the third ventricle and the fourth ventricle. Cerebrospinal fluid fills the ventricles and is produced by the choroid plexus.
Identifier: GO:0021591
Parent terms: is a system development; is a animal gross anatomical part developmental process; part of brain development
Child terms with annotated genes: fourth ventricle development (2); lateral ventricle development (14); third ventricle development (4)
Aspect: biological process
Evidence codes: IEA electronic annotation; ISO sequence orthology; ISS sequence or structural similarity

Genes annotated directly (2):
- Cenpf (centromere protein F): involved in, IEA; ISO
- Rapgef2 (Rap guanine nucleotide exchange factor 2): involved in, ISS; ISO

Genes annotated directly: acts upstream of or within, ISO (21):
- Ak8 (adenylate kinase 8)
- Anp32b (acidic nuclear phosphoprotein 32 family member B)
- Bbs1 (Bardet-Biedl syndrome 1)
- Bbs4 (Bardet-Biedl syndrome 4)
- Ccdc134 (coiled-coil domain containing 134)
- Celsr2 (cadherin, EGF LAG seven-pass G-type receptor 2)
- Coro1c (coronin 1C)
- Dpcd (deleted in primary ciliary dyskinesia)
- Hydin (Hydin, axonemal central pair apparatus protein)
- Kif27 (kinesin family member 27)
- Mboat7 (membrane bound acylglycerophosphatidylinositol O-acyltransferase MBOAT7)
- Mecp2 (methyl CpG binding protein 2)
- Mnat1 (MNAT1 component of CDK activating kinase)
- Nme5 (NME/NM23 family member 5)
- Odad2 (outer dynein arm docking complex subunit 2)
- Sema6d (semaphorin 6D)
- Slc7a11 (solute carrier family 7 member 11)
- Ttc21b (tetratricopeptide repeat domain 21B)
- Ttn (titin)
- Ulk4 (unc-51 like kinase 4)
- Wdr89 (WD repeat domain 89)

Further genes annotated to more specific terms (13):
Aqp1 Atp1b2 Dbi Dnah5 Kdm2b Myh10 Nfix Numb Numbl Pax5 Rpgrip1l Tsku Uchl5
